Atrial Fibrillation
Homo sapiens, PanelApp Australia gene panels (green: diagnostic grade; amber: borderline; red: low evidence)

This panel was developed and is maintained by VCGS.

Parent terms: is a Cardiovascular disorders

Genes on the panel (8):
- SHOX2 (SHOX homeobox 2): red, (monoallelic; Sinus Node Dysfunction; Atrial Fibrillation) PMID:30443179
- KCNA5 (potassium voltage-gated channel subfamily A member 5): amber, (monoallelic; Atrial fibrillation, familial, 7, MIM# 612240) PMID:16772329 PMID:19343045
- CORIN (corin, serine peptidase): red, (biallelic; ?Cardiomyopathy, familial hypertrophic, 30, atrial (MIM:620734)) PMID:37913506 PMID:15637153
- NPPA (natriuretic peptide A): amber, (both monoallelic and biallelic; Atrial fibrillation, familial, 6, (MIM#612201)) PMID:18614783 PMID:20064500
- MYL4 (myosin light chain 4): amber, (both monoallelic and biallelic; atrial fibrillation, familial, 18 MONDO:0015001) PMID:27742809 PMID:27066836
- NUP155 (nucleoporin 155): red, (biallelic; familial atrial fibrillation MONDO:0018054) PMID:19070573
- KCNE5 (potassium voltage-gated channel subfamily E regulatory subunit 5): red, (x-linked; Atrial fibrillation) PMID:18313602 PMID:16054468
- GJA5 (gap junction protein alpha 5): amber, (monoallelic; Atrial fibrillation, familial, 11, OMIM# 614049) PMID:16790700 PMID:20818502
